Organism: Homo sapiens
Source: miEAA, miRTarBase mature

microRNAs (17):
hsa-miR-16-5p, hsa-miR-548n, hsa-miR-483-3p, hsa-miR-548t-5p, hsa-miR-3667-3p, hsa-miR-2355-5p, hsa-miR-561-3p, hsa-miR-548at-5p, hsa-miR-335-3p, hsa-miR-15a-5p, hsa-miR-574-5p, hsa-miR-6867-5p, hsa-miR-223-5p, hsa-miR-10a-5p, hsa-miR-595, hsa-miR-6734-3p, hsa-miR-548az-5p

microRNA set: NT5DC1
